Organism: Bos taurus
Source: Gene Ontology annotations
Aspect: molecular function
Evidence codes: IEA electronic annotation

Genes annotated directly (1):
- HGD: enables, IEA

GO term: homogentisate 1,2-dioxygenase activity
Catalysis of the reaction: homogentisate + O2 = 4-maleylacetoacetate + H+.
Identifier: GO:0004411
Parent terms: is a oxidoreductase activity, acting on single donors with incorporation of molecular oxygen, incorporation of two atoms of oxygen
